Organism: Homo sapiens
Source: Harmonizome dataset NURSA Protein-Protein Interactions
Set type: interacting protein
Association: protein-protein associations by co-occurrence of proteins in complexes recovered using IP-MS
Measurement: protein complex by immuno-precipitation followed by mass spectrometry

Genes (1):
PHKB

Gene list: PHKA2
phosphorylase kinase, alpha 2 (liver). Phosphorylase kinase is a polymer of 16 subunits, four each of alpha, beta, gamma and delta. The alpha subunit includes the skeletal muscle and hepatic isoforms, and the hepatic isoform is encoded by this gene. The beta subunit is the same in both the muscle and hepatic isoforms, and encoded by one gene. The gamma subunit also includes the skeletal muscle and hepatic isoforms, which are encoded by two different genes. The delta subunit is a calmodulin and can be encoded by three different genes. The gamma subunits contain the active site of the enzyme, whereas the alpha and beta subunits have regulatory functions controlled by phosphorylation. The delta subunit mediates the dependence of the enzyme on calcium concentration. Mutations in this gene cause glycogen storage disease type 9A, also known as X-linked liver glycogenosis. Alternatively spliced transcript variants have been reported, but the full-length nature of these variants has not been determined.[provided by RefSeq, Feb 2010] (NCBI Entrez Gene Database, 5256)
Link: http://www.ncbi.nlm.nih.gov/gene/5256
